PD243198
Homo sapiens, Probes & Drugs

Targets (4):
- P2RX1 (purinergic receptor P2X 1): cellular pActivity 5.63
- P2RX4 (purinergic receptor P2X 4): cellular pActivity 6.68
- P2RX7 (purinergic receptor P2X 7): cellular pActivity 6.71
- TMPRSS4 (transmembrane serine protease 4): biochemical pActivity 4.92
